Organism: Candida dubliniensis CD36
Source: Gene Ontology annotations
Aspect: biological process
Evidence codes: IEA electronic annotation

Genes annotated directly (1):
- CD36_24710 (uncharacterized protein): acts upstream of or within, IEA

Further genes annotated to more specific terms (9):
CD36_18990 CD36_52040 CD36_86130 CDC19 GLK4 GND1 GPM2 PDE1 TPI1

GO term: nucleotide catabolic process
The chemical reactions and pathways resulting in the breakdown of nucleotides, any nucleoside that is esterified with (ortho)phosphate or an oligophosphate at any hydroxyl group on the glycose moiety; may be mono-, di- or triphosphate; this definition includes cyclic-nucleotides (nucleoside cyclic phosphates).
Identifier: GO:0009166
Synonyms: nucleotide breakdown; nucleotide catabolism; nucleotide degradation
Parent terms: is a nucleotide metabolic process; is a nucleoside phosphate catabolic process
Child terms with annotated genes: purine nucleotide catabolic process (8); cyclic nucleotide catabolic process (1); ribonucleotide catabolic process (8); diadenosine polyphosphate catabolic process (2); pyridine nucleotide catabolic process (6)
